KLF2 (KLF transcription factor 2)
Homo sapiens, ChEA3 tissue library, retina

Content: genes co-expressed with the factor in samples of this tissue

Co-expressed genes (300):
MYLK2, MLPH, CITED2, PCED1B, RP11-5A19.5, FOSL1, LMO7, CCDC190, AXL, MYOF, UCN2, GPR176, CCN1, SLC26A4, ADAMTSL1, ADGRL4, PLEKHN1, CMKLR2, STAT6, ATP8B1, HSPA12B, NMT2, TGFB1I1, PDLIM7, WNT3,
TNS2, FHL2, MSRB3, PAPSS2, GAS6, S100A16, CKLF-CMTM1, CBR3, CCBE1, PSMD4P1, WNT5B, VEGFC, NKX2-5, DYSF, CD151, VAMP5, TLR4, GCNT1, TMEM255B, C12orf75, NIBAN2, PDCD1LG2, IFNWP19, ERLIN1, ANKRD1,
ACTN4, AC098614.2, RPS9P1, RP11-1070B7.2, FMNL1, FLOT1, CSPG4, LOC440461, PYROXD2, NHERF2, CCDC9B, FLNA, TRAM2, RP11-100G15.7, ANXA2, KLHL5, GJD3, TAGLN2, HSF2BP, KCNIP3, FBXL8, CTXN1, TNFRSF12A, SIM2, NKX3-2,
AMIGO2, LMNA, MEGF6, TPM4, FOXC2, QSOX1, ARTN, MT1E, FHOD1, EHD2, MEMO1P1, PHLDA2, CAPN2, PRSS23, EMP3, DCBLD1, CALHM2, BAG3, ITGA3, TWIST1, CATSPERQ, TOR4A, SFRP1, STEAP1, GLIPR1,
STK17A, CHRDL1, FRMD6, CDC42EP3, UCN, MTMR11, CFAP45, ITGA5, LRRC8E, STBD1, DAB2, RHBDF1, TLN1, RGS4, S100A3, HTR1D, ARHGEF1, WBP1LP2, CSPG4P13, CPA3, RUNX2, CTB-60B18.15, STC2, GS1-393G12.13, ANTXR2,
CCDC85B, RIN1, ATP10A, MSMP, NRP1, TRIM8, MSN, VCL, SPEG, DYNLT4, CLCF1, GBP3, GNAI2, IGFBP6, PNPLA2, BAX, YY2, DLC1, RP11-598D12.4, SH3RF1, ELK3, ARHGAP22, DRAP1, BMAL2, HYI,
NR2F2, GLIS1, PLCB3, SYNC, G6PD, CGB8, CAVIN1, MMP2, IFI44, PLK2, HTATSF1P2, FOXA1, FKBP9, ALG1L6P, INHBA, ARHGAP18, IFNE, SPRED3, WNK4, KRT81, FBXO17, DUX4L9, NGF, ITGB1, SDC1,
TMEM156, MBNL1, GS1-44D20.1, TMOD3, ULBP2, CAV1, RASA3, CPOX, POGLUT3, ARPC5, PALM2AKAP2, FOXM1, BANK1, TAX1BP3, C1QTNF2, NANS, EVA1A, PPM1F, CPNE7, ABC13-48559800H2.1, SRSF9P1, ETHE1, RHOA, ARHGEF10, ANO10,
CREB3L2, CSF1, TWIST2, TRIOBP, DLG1, DOK1, LPCAT2, DND1, AVEN, SERPINB8, PARVA, FAM114A1, AC243687.1, EIF2AK4, FADD, C11orf68, SWAP70, SH3BP4, CFL1, MAP3K14, RPS6KA2, NEXN, RARG, CAMK1, CD59,
LIMS1, MTX1LP, FXYD5, ARPC1B, SHOX2, PVR, TOMM34, MAP7D3, PRMT2IP, TRIM6-TRIM34, MYL6, GBP1, VASP, STEAP3, CTTN, TPM1, RP11-443P15.2, RRAS, GREM1, NMI, SPOCD1, TMEM256-PLSCR3, CMTM7, MT2A, NRGN,
FLI1, IL12A, CBLN3, TUBB6, PLIN3, RP11-550F7.1, PRR16, RP11-603B24.2, IKBKE, ARSJ, TMEM71, ITPKA, MARCHF4, PAWR, NT5E, LIMA1, SLC29A1, STING1, ZNRF2P1, DNMBP, ALX1, STAC, TFDP1, UBA7, LGALS1,
CDKN2A, VPS26A, TNFRSF11A, ZYX, FOXD1, SEC24D, HCG4P3, GALNT16, SORBS3, RALB, CAP1, PCDHGA11, RP11-196G11.1, NACC1, LOXL2, HEXIM1, FOXS1, REXO2, IKBKGP1, SPOCK1, SZRD1, KANK2, ADM5, STEAP1B, TMEM171
